# sarcoplasmic reticulum membrane

Organism: Drosophila melanogaster
Source: Gene Ontology annotations
Aspect: cellular component
Evidence codes: EXP inferred from experiment; IBA biological aspect of ancestor; IEA electronic annotation; ISS sequence or structural similarity; NAS non-traceable author statement

The lipid bilayer surrounding the sarcoplasmic reticulum.

Genes annotated directly (7):
- SclA (Sarcolamban A): located in, EXP PMID:23970561; IEA
- CG4239 (uncharacterized protein): is active in, IBA
- RyR (Ryanodine receptor): is active in, NAS PMID:33838722 | located in, ISS; IEA
- SERCA (Sarco/endoplasmic reticulum Ca(2+)-ATPase): located in, EXP PMID:23970561; IEA
- CG33061 (uncharacterized protein): is active in, IBA
- SPoCk (Secretory Pathway Calcium atpase): located in, IEA
- SclB (Sarcolamban B): located in, EXP PMID:23970561; IEA

Identifier: GO:0033017
Parent terms: is a endoplasmic reticulum membrane; is a bounding membrane of organelle; part of sarcoplasmic reticulum
